Organism: Homo sapiens
Source: miEAA, GO Annotations indirect mature

microRNAs (515):
hsa-let-7a-5p, hsa-let-7b-5p, hsa-let-7c-5p, hsa-let-7d-5p, hsa-let-7e-5p, hsa-let-7f-5p, hsa-let-7g-5p, hsa-let-7i-5p, hsa-miR-101-3p, hsa-miR-103a-3p, hsa-miR-103b, hsa-miR-106a-3p, hsa-miR-106b-5p, hsa-miR-107, hsa-miR-10a-5p, hsa-miR-1182, hsa-miR-122-5p, hsa-miR-1227-3p, hsa-miR-1228-3p, hsa-miR-1250-3p, hsa-miR-1253, hsa-miR-125a-5p, hsa-miR-125b-5p, hsa-miR-1262, hsa-miR-1267,
hsa-miR-1273h-3p, hsa-miR-1273h-5p, hsa-miR-1281, hsa-miR-1282, hsa-miR-129-5p, hsa-miR-1291, hsa-miR-1292-3p, hsa-miR-1304-3p, hsa-miR-130a-3p, hsa-miR-130b-3p, hsa-miR-130b-5p, hsa-miR-1321, hsa-miR-135a-5p, hsa-miR-135b-5p, hsa-miR-138-5p, hsa-miR-143-5p, hsa-miR-145-5p, hsa-miR-146a-5p, hsa-miR-149-3p, hsa-miR-149-5p, hsa-miR-150-5p, hsa-miR-152-5p, hsa-miR-153-3p, hsa-miR-153-5p, hsa-miR-155-5p,
hsa-miR-1587, hsa-miR-15a-5p, hsa-miR-15b-5p, hsa-miR-16-1-3p, hsa-miR-16-5p, hsa-miR-17-5p, hsa-miR-181a-5p, hsa-miR-181b-5p, hsa-miR-181c-5p, hsa-miR-181d-5p, hsa-miR-182-3p, hsa-miR-1825, hsa-miR-1827, hsa-miR-183-5p, hsa-miR-185-3p, hsa-miR-186-3p, hsa-miR-186-5p, hsa-miR-188-5p, hsa-miR-1909-3p, hsa-miR-190a-5p, hsa-miR-190b-5p, hsa-miR-1910-3p, hsa-miR-1914-5p, hsa-miR-1915-3p, hsa-miR-192-3p,
hsa-miR-192-5p, hsa-miR-194-5p, hsa-miR-195-5p, hsa-miR-197-3p, hsa-miR-1976, hsa-miR-200c-3p, hsa-miR-202-3p, hsa-miR-203a-3p, hsa-miR-204-3p, hsa-miR-204-5p, hsa-miR-208a-5p, hsa-miR-208b-5p, hsa-miR-20a-5p, hsa-miR-20b-5p, hsa-miR-21-5p, hsa-miR-211-3p, hsa-miR-211-5p, hsa-miR-2115-5p, hsa-miR-2116-3p, hsa-miR-215-5p, hsa-miR-216a-5p, hsa-miR-216b-5p, hsa-miR-217-5p, hsa-miR-218-1-3p, hsa-miR-218-2-3p,
hsa-miR-218-5p, hsa-miR-22-3p, hsa-miR-22-5p, hsa-miR-222-5p, hsa-miR-224-3p, hsa-miR-2278, hsa-miR-23b-3p, hsa-miR-24-3p, hsa-miR-2467-3p, hsa-miR-25-3p, hsa-miR-2681-5p, hsa-miR-26a-5p, hsa-miR-26b-5p, hsa-miR-27a-3p, hsa-miR-27b-3p, hsa-miR-298, hsa-miR-29a-3p, hsa-miR-29c-3p, hsa-miR-301a-3p, hsa-miR-301b-3p, hsa-miR-302a-5p, hsa-miR-302b-5p, hsa-miR-302d-5p, hsa-miR-30b-3p, hsa-miR-30c-1-3p,
hsa-miR-30c-2-3p, hsa-miR-3115, hsa-miR-3121-3p, hsa-miR-3122, hsa-miR-3124-3p, hsa-miR-3133, hsa-miR-3135a, hsa-miR-3135b, hsa-miR-3136-3p, hsa-miR-3140-3p, hsa-miR-3149, hsa-miR-3152-3p, hsa-miR-3158-5p, hsa-miR-3162-3p, hsa-miR-3163, hsa-miR-3166, hsa-miR-3167, hsa-miR-3173-5p, hsa-miR-3180-5p, hsa-miR-3185, hsa-miR-3197, hsa-miR-32-5p, hsa-miR-3201, hsa-miR-324-5p, hsa-miR-329-3p,
hsa-miR-335-5p, hsa-miR-338-5p, hsa-miR-33a-3p, hsa-miR-340-3p, hsa-miR-342-3p, hsa-miR-345-3p, hsa-miR-3612, hsa-miR-3617-5p, hsa-miR-362-3p, hsa-miR-3620-5p, hsa-miR-363-3p, hsa-miR-3646, hsa-miR-3652, hsa-miR-3659, hsa-miR-3663-5p, hsa-miR-3666, hsa-miR-3667-3p, hsa-miR-367-3p, hsa-miR-367-5p, hsa-miR-3675-5p, hsa-miR-3689a-3p, hsa-miR-3689b-3p, hsa-miR-3689c, hsa-miR-376a-3p, hsa-miR-376a-5p,
hsa-miR-376b-3p, hsa-miR-377-3p, hsa-miR-377-5p, hsa-miR-382-5p, hsa-miR-383-3p, hsa-miR-3912-5p, hsa-miR-3913-5p, hsa-miR-3929, hsa-miR-3940-5p, hsa-miR-3941, hsa-miR-3944-5p, hsa-miR-410-3p, hsa-miR-411-5p, hsa-miR-421, hsa-miR-424-5p, hsa-miR-425-5p, hsa-miR-4252, hsa-miR-4257, hsa-miR-4258, hsa-miR-4269, hsa-miR-4270, hsa-miR-4279, hsa-miR-4283, hsa-miR-4284, hsa-miR-4289,
hsa-miR-4295, hsa-miR-4305, hsa-miR-4312, hsa-miR-4319, hsa-miR-4327, hsa-miR-4418, hsa-miR-4422, hsa-miR-4423-5p, hsa-miR-4428, hsa-miR-4430, hsa-miR-4438, hsa-miR-4441, hsa-miR-4446-5p, hsa-miR-4450, hsa-miR-4458, hsa-miR-4468, hsa-miR-4469, hsa-miR-4478, hsa-miR-4480, hsa-miR-4485-5p, hsa-miR-4489, hsa-miR-4494, hsa-miR-449b-3p, hsa-miR-4500, hsa-miR-4507,
hsa-miR-450a-1-3p, hsa-miR-450a-5p, hsa-miR-450b-3p, hsa-miR-4517, hsa-miR-4524a-3p, hsa-miR-4524a-5p, hsa-miR-4524b-3p, hsa-miR-4524b-5p, hsa-miR-4537, hsa-miR-454-3p, hsa-miR-454-5p, hsa-miR-455-3p, hsa-miR-4638-5p, hsa-miR-4645-5p, hsa-miR-4649-3p, hsa-miR-4651, hsa-miR-4652-3p, hsa-miR-4655-3p, hsa-miR-4656, hsa-miR-4659a-3p, hsa-miR-4659b-3p, hsa-miR-466, hsa-miR-4668-5p, hsa-miR-4670-3p, hsa-miR-4672,
hsa-miR-4673, hsa-miR-4674, hsa-miR-4677-3p, hsa-miR-4678, hsa-miR-4679, hsa-miR-4687-5p, hsa-miR-4691-5p, hsa-miR-4694-3p, hsa-miR-4695-3p, hsa-miR-4695-5p, hsa-miR-4701-3p, hsa-miR-4712-5p, hsa-miR-4713-3p, hsa-miR-4713-5p, hsa-miR-4719, hsa-miR-4721, hsa-miR-4722-5p, hsa-miR-4726-3p, hsa-miR-4727-5p, hsa-miR-4728-5p, hsa-miR-4732-3p, hsa-miR-4739, hsa-miR-4743-3p, hsa-miR-4746-3p, hsa-miR-4747-5p,
hsa-miR-4753-3p, hsa-miR-4755-3p, hsa-miR-4755-5p, hsa-miR-4756-5p, hsa-miR-4760-5p, hsa-miR-4764-5p, hsa-miR-4766-3p, hsa-miR-4768-3p, hsa-miR-4769-3p, hsa-miR-4771, hsa-miR-4776-3p, hsa-miR-4777-5p, hsa-miR-4781-3p, hsa-miR-4791, hsa-miR-4793-3p, hsa-miR-484, hsa-miR-485-5p, hsa-miR-497-3p, hsa-miR-497-5p, hsa-miR-498-5p, hsa-miR-5002-5p, hsa-miR-5003-3p, hsa-miR-5004-5p, hsa-miR-5006-5p, hsa-miR-500b-3p,
hsa-miR-503-5p, hsa-miR-504-3p, hsa-miR-508-5p, hsa-miR-5088-3p, hsa-miR-5088-5p, hsa-miR-5089-5p, hsa-miR-509-3-5p, hsa-miR-509-5p, hsa-miR-512-3p, hsa-miR-513c-5p, hsa-miR-514b-5p, hsa-miR-516a-3p, hsa-miR-516b-3p, hsa-miR-5186, hsa-miR-518d-5p, hsa-miR-518e-5p, hsa-miR-518f-5p, hsa-miR-5193, hsa-miR-5195-5p, hsa-miR-5196-3p, hsa-miR-5196-5p, hsa-miR-519a-5p, hsa-miR-519b-5p, hsa-miR-519c-5p, hsa-miR-519d-3p,
hsa-miR-520a-5p, hsa-miR-520c-5p, hsa-miR-522-3p, hsa-miR-522-5p, hsa-miR-523-5p, hsa-miR-525-5p, hsa-miR-526a-5p, hsa-miR-532-3p, hsa-miR-539-5p, hsa-miR-542-3p, hsa-miR-545-3p, hsa-miR-548ag, hsa-miR-548ai, hsa-miR-548ao-5p, hsa-miR-548as-3p, hsa-miR-548av-3p, hsa-miR-548ax, hsa-miR-548b-3p, hsa-miR-548ba, hsa-miR-548c-3p, hsa-miR-548e-5p, hsa-miR-548g-3p, hsa-miR-548u, hsa-miR-549a-3p, hsa-miR-551b-5p,
hsa-miR-553, hsa-miR-5571-5p, hsa-miR-5580-5p, hsa-miR-5583-3p, hsa-miR-5584-5p, hsa-miR-5586-3p, hsa-miR-5586-5p, hsa-miR-5680, hsa-miR-5690, hsa-miR-5699-5p, hsa-miR-570-5p, hsa-miR-5707, hsa-miR-582-3p, hsa-miR-584-5p, hsa-miR-593-5p, hsa-miR-597-3p, hsa-miR-603, hsa-miR-6072, hsa-miR-6075, hsa-miR-6077, hsa-miR-6079, hsa-miR-608, hsa-miR-6086, hsa-miR-6131, hsa-miR-6132,
hsa-miR-615-3p, hsa-miR-619-5p, hsa-miR-623, hsa-miR-627-3p, hsa-miR-627-5p, hsa-miR-630, hsa-miR-638, hsa-miR-641, hsa-miR-642b-5p, hsa-miR-645, hsa-miR-646, hsa-miR-6499-3p, hsa-miR-650, hsa-miR-6501-5p, hsa-miR-6504-3p, hsa-miR-6506-5p, hsa-miR-6511a-5p, hsa-miR-6512-3p, hsa-miR-6513-5p, hsa-miR-6516-5p, hsa-miR-659-3p, hsa-miR-660-3p, hsa-miR-661, hsa-miR-664a-3p, hsa-miR-665,
hsa-miR-668-3p, hsa-miR-670-3p, hsa-miR-670-5p, hsa-miR-671-5p, hsa-miR-6715b-5p, hsa-miR-6720-5p, hsa-miR-6722-3p, hsa-miR-6732-5p, hsa-miR-6734-3p, hsa-miR-6736-3p, hsa-miR-6736-5p, hsa-miR-6742-3p, hsa-miR-6749-3p, hsa-miR-6750-5p, hsa-miR-6752-5p, hsa-miR-6754-5p, hsa-miR-6756-5p, hsa-miR-6758-3p, hsa-miR-6764-5p, hsa-miR-6766-5p, hsa-miR-6768-5p, hsa-miR-6771-3p, hsa-miR-6775-3p, hsa-miR-6776-5p, hsa-miR-6778-3p,
hsa-miR-6779-5p, hsa-miR-6780a-5p, hsa-miR-6785-5p, hsa-miR-6787-3p, hsa-miR-6788-5p, hsa-miR-6790-3p, hsa-miR-6792-3p, hsa-miR-6799-3p, hsa-miR-6799-5p, hsa-miR-6803-3p, hsa-miR-6806-5p, hsa-miR-6807-5p, hsa-miR-6808-5p, hsa-miR-6814-5p, hsa-miR-6817-3p, hsa-miR-6817-5p, hsa-miR-6818-3p, hsa-miR-6821-3p, hsa-miR-6822-5p, hsa-miR-6828-5p, hsa-miR-6832-5p, hsa-miR-6836-5p, hsa-miR-6838-5p, hsa-miR-6839-3p, hsa-miR-6840-3p,
hsa-miR-6842-5p, hsa-miR-6843-3p, hsa-miR-6848-3p, hsa-miR-6849-3p, hsa-miR-6857-5p, hsa-miR-6866-3p, hsa-miR-6867-5p, hsa-miR-6869-5p, hsa-miR-6873-3p, hsa-miR-6873-5p, hsa-miR-6883-3p, hsa-miR-6883-5p, hsa-miR-6884-5p, hsa-miR-6890-3p, hsa-miR-6890-5p, hsa-miR-6891-3p, hsa-miR-6893-5p, hsa-miR-7-1-3p, hsa-miR-7-2-3p, hsa-miR-7-5p, hsa-miR-7106-3p, hsa-miR-7106-5p, hsa-miR-7110-3p, hsa-miR-7110-5p, hsa-miR-7151-3p,
hsa-miR-7151-5p, hsa-miR-7154-3p, hsa-miR-7155-3p, hsa-miR-7160-5p, hsa-miR-7161-5p, hsa-miR-7162-5p, hsa-miR-744-3p, hsa-miR-744-5p, hsa-miR-758-5p, hsa-miR-766-3p, hsa-miR-769-3p, hsa-miR-769-5p, hsa-miR-770-5p, hsa-miR-7703, hsa-miR-7705, hsa-miR-7850-5p, hsa-miR-7977, hsa-miR-8061, hsa-miR-8081, hsa-miR-8087, hsa-miR-8485, hsa-miR-874-5p, hsa-miR-876-5p, hsa-miR-877-3p, hsa-miR-887-5p,
hsa-miR-889-3p, hsa-miR-890, hsa-miR-924, hsa-miR-92a-1-5p, hsa-miR-92a-3p, hsa-miR-92b-3p, hsa-miR-93-5p, hsa-miR-940, hsa-miR-95-5p, hsa-miR-9500, hsa-miR-96-3p, hsa-miR-98-5p, hsa-miR-99a-3p, hsa-miR-99a-5p, hsa-miR-99b-3p

microRNA set: peptidyl-threonine dephosphorylation (GO:0035970)
